# Usher syndrome type 3A

Organism: Mus musculus
Source: Rat Genome Database disease ontology annotations
Evidence codes: IAGP association of genotype and phenotype; ISO sequence orthology

An Usher syndrome type 3 that has material basis in homozygous or compound heterozygous mutation in the CLRN1 gene on chromosome 3q25.

Genes annotated directly (1):
- Clrn1 (clarin 1): IAGP from MouseDO; ISO from OMIM; ISO from ClinVar PMID:11524702; 1 more

Identifier: DOID:0110841
Synonyms: USH3A; Usher syndrome type IIIA
Parent terms: is a Usher syndrome type 3
